Organism: Homo sapiens
Source: Human Phenotype Ontology gene annotations

Genes with this phenotype in their diseases (5):
- GFPT1 (glutamine--fructose-6-phosphate transaminase 1): Congenital myasthenic syndrome with glycosylation defect (ORPHA:353327, occasional)
- DPAGT1 (dolichyl-phosphate N-acetylglucosaminephosphotransferase 1): Congenital myasthenic syndrome with glycosylation defect (ORPHA:353327, occasional)
- ALG14 (ALG14 UDP-N-acetylglucosaminyltransferase subunit): Congenital myasthenic syndrome with glycosylation defect (ORPHA:353327, occasional)
- GMPPB (GDP-mannose pyrophosphorylase B): Congenital myasthenic syndrome with glycosylation defect (ORPHA:353327, occasional)
- ALG2 (ALG2 alpha-1,3/1,6-mannosyltransferase): Congenital myasthenic syndrome with glycosylation defect (ORPHA:353327, occasional)

Phenotype: Generalized weakness of limb muscles
Generalized weakness of the muscles of the arms and legs.
Identifier: HP:0009028
Synonyms: Generalised weakness of limb muscles
Parent terms: is a Abnormal appendicular muscle morphology
